microRNA set: Kdm2b
Species: Mus musculus
Database: miEAA, TransmiR Transcription factors precursor

microRNAs (379):
mmu-let-7i, mmu-mir-101a, mmu-mir-101b, mmu-mir-101c, mmu-mir-103-1, mmu-mir-103-2, mmu-mir-106a, mmu-mir-107, mmu-mir-10b, mmu-mir-1190, mmu-mir-1192, mmu-mir-1199, mmu-mir-12180, mmu-mir-12181, mmu-mir-12186, mmu-mir-12188, mmu-mir-12191, mmu-mir-12192, mmu-mir-12193, mmu-mir-12194, mmu-mir-12197, mmu-mir-12201, mmu-mir-12203, mmu-mir-12205, mmu-mir-1231,
mmu-mir-124-1, mmu-mir-124-2, mmu-mir-124-3, mmu-mir-1249, mmu-mir-1264, mmu-mir-126a, mmu-mir-1271, mmu-mir-128-2, mmu-mir-129-2, mmu-mir-1291, mmu-mir-1298, mmu-mir-129b, mmu-mir-135b, mmu-mir-148a, mmu-mir-149, mmu-mir-151, mmu-mir-153, mmu-mir-15a, mmu-mir-15b, mmu-mir-16-1, mmu-mir-16-2, mmu-mir-1668, mmu-mir-17, mmu-mir-1843a, mmu-mir-186,
mmu-mir-188, mmu-mir-1893, mmu-mir-1898, mmu-mir-18a, mmu-mir-18b, mmu-mir-1901, mmu-mir-1902, mmu-mir-1904, mmu-mir-1905, mmu-mir-1911, mmu-mir-1912, mmu-mir-1927, mmu-mir-1930, mmu-mir-1931, mmu-mir-1932, mmu-mir-1933, mmu-mir-1936, mmu-mir-1938, mmu-mir-193a, mmu-mir-1943, mmu-mir-1945, mmu-mir-1946b, mmu-mir-1947, mmu-mir-1948, mmu-mir-1960,
mmu-mir-1962, mmu-mir-1963, mmu-mir-1966, mmu-mir-1968, mmu-mir-196b, mmu-mir-1970b, mmu-mir-1970c, mmu-mir-1981, mmu-mir-1982, mmu-mir-19a, mmu-mir-19b-1, mmu-mir-19b-2, mmu-mir-1b, mmu-mir-203, mmu-mir-203b, mmu-mir-204, mmu-mir-207, mmu-mir-20a, mmu-mir-20b, mmu-mir-218-2, mmu-mir-21b, mmu-mir-23b, mmu-mir-24-1, mmu-mir-26a-1, mmu-mir-27b,
mmu-mir-28a, mmu-mir-3058, mmu-mir-3060, mmu-mir-3061, mmu-mir-3064, mmu-mir-3067, mmu-mir-3077, mmu-mir-3078, mmu-mir-3081, mmu-mir-3083b, mmu-mir-3084-2, mmu-mir-3087, mmu-mir-3091, mmu-mir-3092, mmu-mir-3093, mmu-mir-3094, mmu-mir-3095, mmu-mir-30c-1, mmu-mir-30e, mmu-mir-3102, mmu-mir-3103, mmu-mir-3104, mmu-mir-3106, mmu-mir-3108, mmu-mir-3109,
mmu-mir-32, mmu-mir-322, mmu-mir-326, mmu-mir-33, mmu-mir-330, mmu-mir-331, mmu-mir-335, mmu-mir-338, mmu-mir-339, mmu-mir-340, mmu-mir-342, mmu-mir-345, mmu-mir-346, mmu-mir-3473f, mmu-mir-3473g, mmu-mir-3474, mmu-mir-34b, mmu-mir-34c, mmu-mir-351, mmu-mir-3535, mmu-mir-3552, mmu-mir-362, mmu-mir-363, mmu-mir-375, mmu-mir-378a,
mmu-mir-3967, mmu-mir-423, mmu-mir-448, mmu-mir-455, mmu-mir-466q, mmu-mir-483, mmu-mir-486a, mmu-mir-488, mmu-mir-489, mmu-mir-491, mmu-mir-500, mmu-mir-501, mmu-mir-503, mmu-mir-504, mmu-mir-5046, mmu-mir-505, mmu-mir-5098, mmu-mir-5101, mmu-mir-5104b, mmu-mir-5113, mmu-mir-5120, mmu-mir-5123, mmu-mir-5125, mmu-mir-5126, mmu-mir-5129,
mmu-mir-5130, mmu-mir-5131, mmu-mir-5132, mmu-mir-5133, mmu-mir-5134, mmu-mir-5135, mmu-mir-532, mmu-mir-551b, mmu-mir-5616, mmu-mir-5617, mmu-mir-5618, mmu-mir-5619, mmu-mir-5620, mmu-mir-5623, mmu-mir-5624, mmu-mir-5627, mmu-mir-5709, mmu-mir-5710, mmu-mir-574, mmu-mir-598, mmu-mir-6236, mmu-mir-6336, mmu-mir-6353, mmu-mir-6369, mmu-mir-6371,
mmu-mir-6374, mmu-mir-6391, mmu-mir-6392, mmu-mir-6394, mmu-mir-6399, mmu-mir-6400, mmu-mir-6402, mmu-mir-6403, mmu-mir-653, mmu-mir-6538, mmu-mir-6539, mmu-mir-6541, mmu-mir-6546, mmu-mir-672, mmu-mir-6769b, mmu-mir-6897, mmu-mir-6899, mmu-mir-6901, mmu-mir-6904, mmu-mir-6906, mmu-mir-6907, mmu-mir-6908, mmu-mir-6910, mmu-mir-6912, mmu-mir-6916,
mmu-mir-6919, mmu-mir-692-2, mmu-mir-692-3, mmu-mir-6920, mmu-mir-6925, mmu-mir-6926, mmu-mir-6929, mmu-mir-6931, mmu-mir-6935, mmu-mir-6936, mmu-mir-6939, mmu-mir-694, mmu-mir-6940, mmu-mir-6941, mmu-mir-6944, mmu-mir-6945, mmu-mir-6948, mmu-mir-6950, mmu-mir-6951, mmu-mir-6952, mmu-mir-6953, mmu-mir-6958, mmu-mir-6962, mmu-mir-6964, mmu-mir-6965,
mmu-mir-6967-1, mmu-mir-6967-2, mmu-mir-6973b, mmu-mir-6976, mmu-mir-6986, mmu-mir-6989, mmu-mir-6991, mmu-mir-6993, mmu-mir-6994, mmu-mir-6995, mmu-mir-6996, mmu-mir-6997, mmu-mir-6998, mmu-mir-7004, mmu-mir-7005, mmu-mir-7006, mmu-mir-7008, mmu-mir-701, mmu-mir-7016, mmu-mir-7017, mmu-mir-7019, mmu-mir-7020, mmu-mir-7021, mmu-mir-7022, mmu-mir-7023,
mmu-mir-7024, mmu-mir-7026, mmu-mir-7027, mmu-mir-7029, mmu-mir-7030, mmu-mir-7032, mmu-mir-7033, mmu-mir-7035, mmu-mir-7040, mmu-mir-7041, mmu-mir-7042, mmu-mir-7044, mmu-mir-7047, mmu-mir-705, mmu-mir-7053, mmu-mir-7056, mmu-mir-7057, mmu-mir-706, mmu-mir-7061, mmu-mir-7063, mmu-mir-7065, mmu-mir-7068, mmu-mir-7069, mmu-mir-7070, mmu-mir-7071,
mmu-mir-7074, mmu-mir-7075, mmu-mir-7077, mmu-mir-7078, mmu-mir-708, mmu-mir-7080, mmu-mir-7081, mmu-mir-7085, mmu-mir-7087, mmu-mir-7089, mmu-mir-7090, mmu-mir-7092, mmu-mir-7115, mmu-mir-7117, mmu-mir-7118, mmu-mir-7119, mmu-mir-718, mmu-mir-719, mmu-mir-721, mmu-mir-7212, mmu-mir-7219, mmu-mir-7225, mmu-mir-7231, mmu-mir-7235, mmu-mir-7236,
mmu-mir-7239, mmu-mir-7243, mmu-mir-744, mmu-mir-7578, mmu-mir-760, mmu-mir-761, mmu-mir-762, mmu-mir-763, mmu-mir-764, mmu-mir-7650, mmu-mir-7652, mmu-mir-7653, mmu-mir-7654, mmu-mir-7655, mmu-mir-7658, mmu-mir-7659, mmu-mir-7661, mmu-mir-7663, mmu-mir-7665, mmu-mir-7666, mmu-mir-7670, mmu-mir-7672, mmu-mir-7673, mmu-mir-7675, mmu-mir-7677,
mmu-mir-7687, mmu-mir-7a-1, mmu-mir-804, mmu-mir-8092, mmu-mir-8093, mmu-mir-8095, mmu-mir-8097, mmu-mir-8098, mmu-mir-8100, mmu-mir-8101, mmu-mir-8102, mmu-mir-8104, mmu-mir-8105, mmu-mir-8107, mmu-mir-8108, mmu-mir-8109, mmu-mir-8114, mmu-mir-8120, mmu-mir-873a, mmu-mir-876, mmu-mir-877, mmu-mir-879, mmu-mir-9-1, mmu-mir-9-3, mmu-mir-92a-1,
mmu-mir-92a-2, mmu-mir-9718, mmu-mir-9b-1, mmu-mir-9b-3
